SLC4A1 (Homo sapiens): relations recorded in curated interaction databases

SLC4A1 interacts with ACTC1 (HPRD) [PMID 12898519]; ADAM33 (BioGRID) [PMID 32296183]; ALDOA (IntAct) [PMID 23219802]; ANK1 (BioGRID/HPRD) [PMID 6449514, 8227202, 27742708]; AQP1 (IntAct) [PMID 23219802]; ATP1A1 (IntAct) [PMID 25012180]; ATP1B1 (IntAct) [PMID 25012180]; ATP2B4 (IntAct) [PMID 23219802]; BCAM (IntAct) [PMID 23219802]; BLOC1S6 (HPRD) [PMID 2968981]; BMP10 (IntAct/BioGRID) [PMID 32296183]; BRD2 (BioGRID) [PMID 31753913]; BRD3 (BioGRID) [PMID 31753913]; CA2 (BioGRID/HPRD) [PMID 9774471, 10820026, 11063570, 11606574]; CA4 (BioGRID/HPRD) [PMID 11994299]; CANX (BioGRID/HPRD) [PMID 10364201]; CD47 (IntAct) [PMID 23219802]; CDKN2A (IntAct/BioGRID/HPRD) [PMID 15811326]; CFHR5 (IntAct/BioGRID) [PMID 32296183]; CLU (BioGRID) [PMID 22016805]; EPB41 (HPRD) [PMID 1639060]; EPB42 (IntAct/BioGRID) [PMID 7626035, 23219802]; FLOT1 (IntAct) [PMID 23219802]; FLOT2 (IntAct) [PMID 23219802]; GAPDH (IntAct) [PMID 20980406, 23219802].
SLC4A1 interacts with GYPA (IntAct) [PMID 19438409, 23219802]; HADHB (BioGRID) [PMID 31536960]; HBA1 (BioGRID) [PMID 22016805]; HBA2 (BioGRID) [PMID 22016805]; ICAM4 (IntAct) [PMID 23219802]; KAT2B (BioGRID) [PMID 28042499]; KEL (IntAct) [PMID 23219802]; LYN (HPRD) [PMID 1998697]; MPO (IntAct) [PMID 26714302]; NIPSNAP2 (BioGRID) [PMID 31536960]; PTPN1 (IntAct) [PMID 8615784]; PTPN11 (IntAct) [PMID 12070037]; RHAG (HPRD) [PMID 12531814]; SLC14A1 (IntAct) [PMID 23219802]; SLC29A1 (IntAct) [PMID 23219802]; SLC2A1 (IntAct) [PMID 23219802]; SLC40A1 (IntAct) [PMID 23219802]; SLC4A1AP (BioGRID/HPRD) [PMID 9422766]; SPTA1 (IntAct) [PMID 23219802]; SPTB (IntAct) [PMID 23219802]; STOM (IntAct) [PMID 23219802]; SYK (BioGRID/HPRD) [PMID 1998697, 10605028]; TMEM60 (IntAct/BioGRID) [PMID 32296183]; TOMM40 (BioGRID) [PMID 31536960]; VDAC2 (BioGRID) [PMID 31536960].
SLC4A1 interacts with VDAC3 (BioGRID) [PMID 31536960].
SLC4A1 is in a complex with ANK3 (CORUM) [PMID 25616663]; RHBG (CORUM) [PMID 25616663].